microRNA set: TRAIL receptor activity (GO:0036463)
Species: Mus musculus
Database: miEAA, GO Annotations indirect mature

microRNAs (27):
mmu-miR-363-5p, mmu-miR-125a-3p, mmu-miR-298-5p, mmu-miR-546, mmu-miR-1946a, mmu-miR-448-3p, mmu-miR-3076-5p, mmu-miR-1195, mmu-miR-329-3p, mmu-miR-362-3p, mmu-miR-187-3p, mmu-miR-10b-5p, mmu-miR-1199-5p, mmu-miR-709, mmu-miR-706, mmu-miR-338-5p, mmu-miR-290a-5p, mmu-miR-1946b, mmu-miR-669j, mmu-miR-10a-5p, mmu-miR-3089-5p, mmu-miR-3109-3p, mmu-miR-1251-5p, mmu-miR-669i, mmu-miR-22-3p,
mmu-miR-292a-5p, mmu-miR-339-5p
